ribonucleoside-diphosphate reductase activity
Rattus norvegicus, Gene Ontology annotations

Catalysis of the formation of 2'-deoxyribonucleoside diphosphate from ribonucleoside diphosphate, using either thioredoxin disulfide or glutaredoxin disulfide as an acceptor.

Identifier: GO:0061731
Synonyms: ribonucleoside 5'-diphosphate reductase activity; ribonucleotide diphosphate reductase activity
Parent terms: is a oxidoreductase activity, acting on CH or CH2 groups, disulfide as acceptor
Child terms with annotated genes: ribonucleoside-diphosphate reductase activity, thioredoxin disulfide as acceptor (4); ribonucleoside-diphosphate reductase activity, glutaredoxin disulfide as acceptor (2)
Aspect: molecular function
Evidence codes: IEA electronic annotation; ISO sequence orthology

Genes annotated directly (2):
- Rrm1 (ribonucleotide reductase catalytic subunit M1): enables, IEA; ISO
- Rrm2 (ribonucleotide reductase regulatory subunit M2): enables, ISO

Further genes annotated to more specific terms (2):
Rrm2l1 Rrm2b
